Organism: Homo sapiens
Source: Probes & Drugs

Targets (14):
- ALDH1A1 (aldehyde dehydrogenase 1 family member A1): biochemical pActivity 4.62
- TRPC4 (transient receptor potential cation channel subfamily C member 4): blocker
- TRPC5 (transient receptor potential cation channel subfamily C member 5): blocker
- TRPC7 (transient receptor potential cation channel subfamily C member 7): antagonist
- TRPM8 (transient receptor potential cation channel subfamily M member 8): biochemical pActivity 6.1
- TRPC6 (transient receptor potential cation channel subfamily C member 6): antagonist; biochemical pActivity 5.31
- FTL (ferritin light chain): biochemical pActivity 4.5
- PKD2 (polycystin 2, transient receptor potential cation channel): blocker
- TRPC3 (transient receptor potential cation channel subfamily C member 3): blocker
- CYP2C9 (cytochrome P450 family 2 subfamily C member 9): biochemical pActivity 6.66
- CYP3A4 (cytochrome P450 family 3 subfamily A member 4): biochemical pActivity 7.35
- MAPT (microtubule associated protein tau): biochemical pActivity 5.08
- TRPV2 (transient receptor potential cation channel subfamily V member 2): blocker; biochemical pActivity 4.0
- TRPC1 (transient receptor potential cation channel subfamily C member 1): blocker

Compound: SKF-96365 free base
